Organism: Homo sapiens
Source: miEAA, miRWalk GO mature

microRNAs (17):
hsa-let-7b-5p, hsa-miR-1226-3p, hsa-miR-124-3p, hsa-miR-125a-5p, hsa-miR-155-5p, hsa-miR-15b-5p, hsa-miR-16-5p, hsa-miR-192-5p, hsa-miR-193b-3p, hsa-miR-215-5p, hsa-miR-26b-5p, hsa-miR-324-3p, hsa-miR-331-3p, hsa-miR-335-5p, hsa-miR-34a-5p, hsa-miR-484, hsa-miR-615-3p

microRNA set: GO0017153 sodium:dicarboxylate symporter activity
